Organism: Homo sapiens
Source: Gene Ontology annotations
Aspect: biological process
Evidence codes: IDA direct assay; IEA electronic annotation

Genes annotated directly (1):
- SLC22A16 (solute carrier family 22 member 16): involved in, IDA PMID:20037140

Genes annotated directly: involved in, IEA (4):
- SLC22A1 (solute carrier family 22 member 1)
- SLC22A2 (solute carrier family 22 member 2)
- SLC22A3 (solute carrier family 22 member 3)
- SLC45A4 (solute carrier family 45 member 4)

GO term: spermidine transmembrane transport
The process in which spermidine is transported across a membrane.
Identifier: GO:1903711
Parent terms: is a spermidine transport; is a polyamine transmembrane transport
